Euarchontoglires
Homo sapiens, miEAA, MirGeneDB node locus precursor

microRNAs (2):
- hsa-mir-511
- hsa-mir-770
